Organism: Danio rerio
Source: FishEnrichr library GO Biological Process GeneRIF Predicted zscore
Set type: genes predicted for the term from their co-expression with genes already linked to it

Genes (95):
- ahctf1 (AT-hook containing transcription factor 1)
- ajuba (ajuba LIM protein)
- anln (anillin, actin binding protein)
- aspm (assembly factor for spindle microtubules)
- asz1 (ankyrin repeat, SAM and basic leucine zipper domain containing 1)
- aurka (aurora kinase A)
- bmb (brambleberry)
- bmi1a (BMI1 proto-oncogene, polycomb ring finger a)
- bmp15 (bone morphogenetic protein 15)
- buc (bucky ball)
- ca15b (carbonic anhydrase 15b)
- cad (carbamoyl-phosphate synthetase 2, aspartate transcarbamylase, and dihydroorotase)
- caprin2 (caprin family member 2)
- ccnb1 (cyclin B1)
- ccnb2 (cyclin B2)
- ccne1 (cyclin E1)
- cdc25b (cell division cycle 25B)
- cdh1 (cadherin 1, type 1, E-cadherin (epithelial))
- cdt1 (chromatin licensing and DNA replication factor 1)
- chd7 (chromodomain helicase DNA binding protein 7)
- chd8 (chromodomain helicase DNA binding protein 8)
- cnp (2',3'-cyclic nucleotide 3' phosphodiesterase)
- ctcf (CCCTC-binding factor (zinc finger protein))
- ctnna1 (catenin alpha 1)
- ctsba (cathepsin Ba)
- cul4b (cullin 4B)
- cyp11a1.1 (cytochrome P450 family 11 subfamily A member 1, tandem duplicate 1)
- ddx39ab (DExD-box helicase 39Ab)
- dnmt1 (DNA methyltransferase 1)
- dtl (denticleless E3 ubiquitin protein ligase adapter)
- dvl2 (dishevelled segment polarity protein 2)
- epcam (epithelial cell adhesion molecule)
- esco2 (establishment of sister chromatid cohesion N-acetyltransferase 2)
- ezh2 (enhancer of zeste 2 polycomb repressive complex 2 subunit)
- fgfr1a (fibroblast growth factor receptor 1a)
- frem1b (Fras1 related extracellular matrix 1b)
- gle1 (GLE1 RNA export mediator)
- gli2b (GLI family zinc finger 2b)
- gspt1l (G1 to S phase transition 1, like)
- hcfc1a (host cell factor C1a)
- heatr1 (HEAT repeat containing 1)
- hells (helicase, lymphoid specific)
- hmmr (hyaluronan mediated motility receptor)
- hspa5 (heat shock protein family A (Hsp70) member 5)
- igf2bp1 (insulin like growth factor 2 mRNA binding protein 1)
- ippk (inositol-pentakisphosphate 2-kinase)
- irag2 (inositol 1,4,5-triphosphate receptor associated 2)
- itpr3 (inositol 1,4,5-trisphosphate receptor, type 3)
- jmjd6 (jumonji domain containing 6, arginine demethylase and lysine hydroxylase)
- kif11 (kinesin family member 11)
- klf17 (KLF transcription factor 17)
- lama1 (laminin subunit alpha 1)
- llgl1 (LLGL scribble cell polarity complex component 1)
- lmo7b (LIM domain 7b)
- lnx2b (ligand of numb-protein X 2b)
- med24 (mediator complex subunit 24)
- micall2a (mical-like 2a)
- micall2b (mical-like 2b)
- mid1ip1l (MID1 interacting protein 1, like)
- myh9a (myosin, heavy chain 9a, non-muscle)
- mylipa (myosin regulatory light chain interacting protein a)
- ncapd2 (non-SMC condensin I complex, subunit D2)
- ncaph (non-SMC condensin I complex, subunit H)
- ninl (ninein-like)
- nucleolin (nucleolin multifunctional protein)
- nusap1 (nucleolar and spindle associated protein 1)
- pak4 (p21 protein (Cdc42/Rac)-activated kinase 4)
- pard6gb (par-6 family cell polarity regulator gamma b)
- plk1 (polo-like kinase 1 (Drosophila))
- prim1 (DNA primase subunit 1)
- prmt6 (protein arginine methyltransferase 6)
- prpf8 (pre-mRNA processing factor 8)
- rab8a (RAB8A, member RAS oncogene family)
- rac1a (Rac family small GTPase 1a)
- racgap1 (Rac GTPase activating protein 1)
- rarab (retinoic acid receptor, alpha b)
- rbpja (recombination signal binding protein for immunoglobulin kappa J region a)
- rfng (RFNG O-fucosylpeptide 3-beta-N-acetylglucosaminyltransferase)
- sass6 (SAS-6 centriolar assembly protein)
- slc16a3b (solute carrier family 16 member 3b)
- slc25a25a (solute carrier family 25 member 25a)
- smarca4a (SWI/SNF related BAF chromatin remodeling complex subunit ATPase 4a)
- sox11b (SRY-box transcription factor 11b)
- sox18 (SRY-box transcription factor 18)
- sox19b (SRY-box transcription factor 19b)
- sox7 (SRY-box transcription factor 7)
- tjp3 (tight junction protein 3)
- tmprss4a (transmembrane serine protease 4a)
- tnpo2a (transportin 2a)
- top2a (DNA topoisomerase II alpha)
- ttk (ttk protein kinase)
- uhrf1 (ubiquitin-like with PHD and ring finger domains 1)
- urb2 (URB2 ribosome biogenesis homolog)
- vangl2 (VANGL planar cell polarity protein 2)
- znf574 (zinc finger protein 574)

Gene list: regulation of organ growth (GO:0046620)
